Rieger Syndrome
Homo sapiens, Harmonizome dataset DisGeNET Gene-Disease Associations

disease cluster belonging to disease group other (Genetic Association Database)

Link: https://www.disgenet.org/browser/0/1/0/C0265341
Set type: disease
Association: gene-disease associations curated from genetic association studies
Measurement: genetic association by data aggregation from genome-wide association and other genetic association studies

Genes (21):
- PTCH1 (patched 1)
- PAX6 (paired box 6)
- CYP1B1 (cytochrome P450 family 1 subfamily B member 1)
- COL4A1 (collagen type IV alpha 1 chain)
- CPLX1 (complexin 1)
- CTBP1 (C-terminal binding protein 1)
- PAX2 (paired box 2)
- LETM1 (leucine zipper and EF-hand containing transmembrane protein 1)
- COL1A1 (collagen type I alpha 1 chain)
- FGFRL1 (fibroblast growth factor receptor like 1)
- PIK3R1 (phosphoinositide-3-kinase regulatory subunit 1)
- TGFA (transforming growth factor alpha)
- DLX2 (distal-less homeobox 2)
- IGF1R (insulin like growth factor 1 receptor)
- ADAMTSL1 (ADAMTS like 1)
- EGF (epidermal growth factor)
- PITX2 (paired like homeodomain 2)
- FOXC1 (forkhead box C1)
- PLOD1 (procollagen-lysine,2-oxoglutarate 5-dioxygenase 1)
- BARX2 (BARX homeobox 2)
- NSD2 (nuclear receptor binding SET domain protein 2)
